Organism: Homo sapiens
Source: Enrichr library Rare Diseases AutoRIF Gene Lists
Set type: genes associated with a disease
Resource: https://amp.pharm.mssm.edu/geneshot/

Genes (45):
- TGFA (transforming growth factor alpha)
- FDPS (farnesyl diphosphate synthase)
- EDAR (ectodysplasin A receptor)
- EDARADD (EDAR associated via death domain)
- FGF8 (fibroblast growth factor 8)
- NSD1 (nuclear receptor binding SET domain protein 1)
- CAST (calpastatin)
- FGFR1 (fibroblast growth factor receptor 1)
- NODAL (nodal growth differentiation factor)
- COIL (coilin)
- POLE (DNA polymerase epsilon, catalytic subunit)
- IRF6 (interferon regulatory factor 6)
- AXIN2 (axin 2)
- MUSK (muscle associated receptor tyrosine kinase)
- FGFR2 (fibroblast growth factor receptor 2)
- TGFB1 (transforming growth factor beta 1)
- PAX9 (paired box 9)
- POLK (DNA polymerase kappa)
- EDA (ectodysplasin A)
- EGF (epidermal growth factor)
- KY (kyphoscoliosis peptidase)
- MSX1 (msh homeobox 1)
- RHO (rhodopsin)
- FGF4 (fibroblast growth factor 4)
- IK (IK cytokine)
- SCD (stearoyl-CoA desaturase)
- PROK2 (prokineticin 2)
- F3 (coagulation factor III, tissue factor)
- G6PD (glucose-6-phosphate dehydrogenase)
- INSC (INSC spindle orientation adaptor protein)
- FGF3 (fibroblast growth factor 3)
- DSP (desmoplakin)
- ERCC8 (ERCC excision repair 8, CSA ubiquitin ligase complex subunit)
- EGFR (epidermal growth factor receptor)
- PDC (phosducin)
- MSX2 (msh homeobox 2)
- ERCC6 (ERCC excision repair 6, chromatin remodeling factor)
- PROKR2 (prokineticin receptor 2)
- MARCO (macrophage receptor with collagenous structure)
- BCOR (BCL6 corepressor)
- AFF2 (ALF transcription elongation factor 2)
- BMP4 (bone morphogenetic protein 4)
- FGF10 (fibroblast growth factor 10)
- SIRPA (signal regulatory protein alpha)
- WNT10A (Wnt family member 10A)

Gene list: Hypodontia of incisors and premolars
